# regulation of cardiac muscle contraction by regulation of the release of sequestered calcium ion (GO:0010881)

Organism: Rattus norvegicus
Source: miEAA, GO Annotations indirect mature

microRNAs (2):
rno-miR-30c-5p, rno-miR-1-3p
